Organism: Mus musculus
Source: CellMarker 2.0
Tissue: Embryo
Condition: normal

Marker genes (3):
- Cryaa (crystallin, alpha A): experiment (PMID 30787437)
- Cryba1 (crystallin, beta A1): experiment (PMID 30787437)
- Gja8 (gap junction protein, alpha 8): experiment (PMID 30787437)

Cell type: Lens, Embryo
Papers: The single-cell transcriptional landscape of mammalian organogenesis. Nature 2019 (PMID 30787437)
